Organism: Escherichia coli K-12
Source: Gene Ontology annotations
Aspect: molecular function
Evidence codes: EXP inferred from experiment; IDA direct assay; IEA electronic annotation; IMP mutant phenotype

Genes annotated directly (2):
- patD: enables, IDA PMID:16023116; EXP PMID:3510672; IMP PMID:3897201; IEA
- puuC: enables, IEA

GO term: aminobutyraldehyde dehydrogenase (NAD+) activity
Catalysis of the reaction: 4-aminobutanal + NAD+ + H2O = 4-aminobutanoate + NADH + 2 H+.
Identifier: GO:0019145
Parent terms: is a aldehyde dehydrogenase (NAD+) activity
